# PMC5827530 F7

Organism: Homo sapiens
Source: Enrichr library PFOCR Pathways 2023
Set type: genes read from a pathway figure of a published paper
Resource: https://pfocr.wikipathways.org/

Genes (22):
- PAWR (pro-apoptotic WT1 regulator)
- KRT14 (keratin 14)
- CLU (clusterin)
- ABCD3 (ATP binding cassette subfamily D member 3)
- CRABP2 (cellular retinoic acid binding protein 2)
- EPHA2 (EPH receptor A2)
- FAS (Fas cell surface death receptor)
- CKAP2 (cytoskeleton associated protein 2)
- WAS (WASP actin nucleation promoting factor)
- EVPL (envoplakin)
- CCNB1-PS
- HMOX1 (heme oxygenase 1)
- DUT (deoxyuridine triphosphatase)
- TPX2 (TPX2 microtubule nucleation factor)
- ADD1 (adducin 1)
- PYCARD (PYD and CARD domain containing)
- PLAU (plasminogen activator, urokinase)
- CCNB1 (cyclin B1)
- FASN (fatty acid synthase)
- PML (PML nuclear body scaffold)
- PPL (periplakin)
- NOG (noggin)

Study: PMC5827530
